# positive regulation of macrophage proliferation

Organism: Homo sapiens
Source: Gene Ontology annotations
Aspect: biological process
Evidence codes: IDA direct assay; IEA electronic annotation; IGI genetic interaction; ISS sequence or structural similarity

Any process that activates or increases the frequency, rate or extent of macrophage proliferation.

Genes annotated directly (6):
- MAPK1 (mitogen-activated protein kinase 1): acts upstream of, IGI with MAPK3, IL34 PMID:26754294 | involved in, IEA
- MIR181B1 (microRNA 181b-1): involved in, ISS
- MAPK3 (mitogen-activated protein kinase 3): acts upstream of, IGI with MAPK1, IL34 PMID:26754294 | involved in, IEA
- PTK2 (protein tyrosine kinase 2): acts upstream of, IGI with IL34 PMID:26754294
- IL34 (interleukin 34): acts upstream of, IDA PMID:26754294
- CSF1R (colony stimulating factor 1 receptor): acts upstream of, IGI with IL34 PMID:26754294

Identifier: GO:0120041
Parent terms: is a positive regulation of leukocyte proliferation; is a regulation of macrophage proliferation
Regulates: positively regulates macrophage proliferation
